fasciculation of motor neuron axon
Gallus gallus, Gene Ontology annotations

The collection of motor neuron axons into a bundle of rods, known as a fascicle.

Identifier: GO:0097156
Parent terms: is a axonal fasciculation
Aspect: biological process
Evidence codes: IEA electronic annotation; IMP mutant phenotype; ISS sequence or structural similarity

Genes annotated directly (3):
- EPHA3 (EPH receptor A3): involved in, ISS
- EPHA4 (EPH receptor A4): involved in, IEA
- SEMA3A (semaphorin 3A): involved in, IMP (occurs in ventral ramus of spinal nerve; occurs in spinal cord) PMID:18039974
